Set: Longevity regulating pathway
Species: Homo sapiens
Database: Enrichr library KEGG 2021 Human
Set type: genes taking part in a curated pathway
Resource: https://www.kegg.jp/

Genes (102):
ADCY1, ADCY2, ADCY3, ADCY4, ADCY5, ADCY6, ADCY7, ADCY8, ADCY9, ADIPOQ, ADIPOR1, ADIPOR2, AKT1, AKT1S1, AKT2, AKT3, APPL1, ATF2, ATF4, ATF6B, ATG101, ATG13, ATG5, BAX, CAMK4,
CAMKK2, CAT, CLPB, CREB1, CREB3, CREB3L1, CREB3L2, CREB3L3, CREB3L4, CREB5, CRYAB, EHMT1, EHMT2, EIF4E, EIF4E1B, EIF4E2, EIF4EBP1, EIF4EBP2, FOXA2, FOXO1, FOXO3, HDAC1, HDAC2, HRAS, HSPA1A,
HSPA1B, HSPA1L, HSPA2, HSPA6, HSPA8, IGF1, IGF1R, INS, INSR, IRS1, IRS2, IRS4, KL, KRAS, MTOR, NFKB1, NRAS, PIK3CA, PIK3CB, PIK3CD, PIK3R1, PIK3R2, PIK3R3, PPARG, PPARGC1A,
PRKAA1, PRKAA2, PRKAB1, PRKAB2, PRKACA, PRKACB, PRKACG, PRKAG1, PRKAG2, PRKAG3, RB1CC1, RELA, RHEB, RPS6KB1, RPS6KB2, RPTOR, SESN1, SESN2, SESN3, SIRT1, SOD1, SOD2, STK11, TP53, TSC1,
TSC2, ULK1
